repressing transcription factor binding (GO:0070491)
Caenorhabditis elegans, WormEnrichr library GO Molecular Function AutoRIF Predicted zscore

Set type: genes predicted for the term from their co-expression with genes already linked to it

Genes (200):
aap-1 act-2 agt-2 ani-1 aph-1 apr-1 ari-1.4 arle-14 asd-1 athp-2 bath-39 bath-42 blos-9 brf-1 C01G5.5 C02F12.8 C04A11.2 C08F8.3 C16C8.12 C25A11.2 C49F5.6 C50B6.3 C50E3.5 C50F2.2 capg-1
ccep-97 cdk-1 cdl-1 cec-3 ced-4 ceh-58 cfp-1 chtl-1 cic-1 cpna-3 csb-1 cyb-1 cyb-2.2 cyk-4 cyy-1 D2030.8 daf-18 daf-19 dcap-2 dnj-5 drsh-1 dsb-2 dscc-1 dsh-2 dvc-1
efl-1 ekl-5 ergo-1 eri-1 F09G2.8 F10E9.3 F12A10.8 F12F6.1 F14H3.5 F23D12.2 F25H9.2 F26A1.1 F31B9.3 F41G3.6 F48A11.4 fbxa-170 fem-3 fsn-1 gfl-1 gid-1 gldr-2 glp-1 gon-14 gon-4 hcp-6
hmp-2 hsr-9 hst-6 icp-1 ing-3 inx-14 inx-7 isw-1 jhdm-1 jmjd-2 K09E3.7 lag-1 lat-1 lex-1 lin-54 lipt-1 lsd-1 mbk-2 mbtr-1 mcm-3 mcm-7 mdt-8 meg-1 meg-2 meg-3
meg-4 mei-1 mes-1 mes-4 mex-5 mex-6 mig-5 mrg-1 mys-1 nasp-2 nfyc-1 nhr-20 noca-1 npp-8 nth-1 nyn-2 orc-1 orc-4 otub-4 pak-2 panl-3 patr-1 pbrm-1 pcaf-1 pcn-1
picc-1 pig-1 plk-1 pos-1 pqe-1 pqn-51 pqn-59 psf-3 puf-6 R05D3.8 R07E4.5 R09F10.3 rcor-1 rde-10 rfc-3 rif-1.1 rnr-1 rpb-3 scc-1 set-14 set-21 set-4 sgo-1 ska-1 spd-2
spn-4 spr-5 srgp-1 sumv-1 sup-17 supr-1 sur-2 swsn-2.2 swsn-7 swsn-9 T07F8.4 T09B9.1 T24D1.2 T26A5.6 tag-266 tba-1 tbp-1 tbx-36 tcab-1 tlk-1 trcs-2 tsp-12 ulp-2 unc-40 unc-59
unc-69 unc-71 usp-46 vab-1 W02D7.5 W03C9.2 W05H9.2 wapl-1 wee-1.3 xpo-1 Y106G6H.16 Y119C1A.1 Y24F12A.1 Y50D4C.6 ZC13.1 ZC53.1 zen-4 zif-1 zipt-11 ZK829.9 ZK973.11 ztf-18 ztf-3 ztf-8 zyg-11
